Pretubular aggregate cell, Fetal kidney
Mus musculus, CellMarker 2.0

Papers: Single-cell transcriptomics reveals gene expression dynamics of human fetal kidney development. PLoS biology 2019 (PMID 30789893)
Tissue: Fetal kidney
Condition: normal

Marker genes (3):
- Ccnd1 (cyclin D1): experiment (PMID 30789893)
- Lhx1 (LIM homeobox protein 1): experiment (PMID 30789893)
- Wnt4 (WNT family member 4): experiment (PMID 30789893)
